Organism: Homo sapiens
Source: miEAA, miRTarBase mature

microRNAs (22):
hsa-miR-3135b hsa-miR-181d-3p hsa-miR-135a-5p hsa-miR-627-3p hsa-miR-3202 hsa-miR-4747-5p hsa-miR-3158-5p hsa-miR-4309 hsa-miR-4740-3p hsa-miR-3663-3p hsa-miR-6869-5p hsa-miR-6722-5p hsa-miR-431-5p hsa-miR-3179 hsa-miR-558 hsa-miR-135b-5p hsa-miR-1305 hsa-miR-4294 hsa-miR-3198 hsa-miR-5196-5p hsa-miR-924 hsa-miR-1289

microRNA set: APOA1
